# cellular pigmentation

Organism: Canis lupus familiaris
Source: Gene Ontology annotations
Aspect: biological process
Evidence codes: IBA biological aspect of ancestor; IEA electronic annotation

The deposition or aggregation of coloring matter in a cell.

Genes annotated directly (1):
- POMC (proopiomelanocortin): involved in, IBA; IEA

Further genes annotated to more specific terms (25):
- VPS33A (VPS33A core subunit of CORVET and HOPS complexes)
- RAB11A (RAB11A, member RAS oncogene family)
- TYRP1 (tyrosinase related protein 1)
- MREG (melanoregulin)
- PIKFYVE (phosphoinositide kinase, FYVE-type zinc finger containing)
- HPS4 (HPS4 biogenesis of lysosomal organelles complex 3 subunit 2)
- ANKRD27 (ankyrin repeat domain 27)
- OPN3 (opsin 3)
- BLOC1S3 (biogenesis of lysosomal organelles complex 1 subunit 3)
- GPR143 (G protein-coupled receptor 143)
- ASIP (agouti signaling protein)
- PMEL (premelanosome protein)
- AP3B1 (adaptor related protein complex 3 subunit beta 1)
- APOE (apolipoprotein E)
- RAB27A (RAB27A, member RAS oncogene family)
- RAB1A (RAB1A, member RAS oncogene family)
- ABCB6 (ATP binding cassette subfamily B member 6)
- HPS1 (HPS1 biogenesis of lysosomal organelles complex 3 subunit 1)
- RAB17 (RAB17, member RAS oncogene family)
- BACE2 (beta-secretase 2)
- RAB32 (RAB32, member RAS oncogene family)
- CD63 (CD63 molecule)
- BLOC1S4 (biogenesis of lysosomal organelles complex 1 subunit 4)
- RAB38 (RAB38, member RAS oncogene family)
- BLOC1S5 (biogenesis of lysosomal organelles complex 1 subunit 5)

Identifier: GO:0033059
Parent terms: is a cellular process; is a pigmentation
Child terms with annotated genes: cellular pigment accumulation (6); pigment granule organization (13); pigment granule localization (9)
